positive regulation of melanocyte differentiation (GO:0045636)
Mus musculus, miEAA, GO Annotations indirect mature

microRNAs (61):
- mmu-let-7b-5p
- mmu-miR-1187
- mmu-miR-1198-5p
- mmu-miR-141-3p
- mmu-miR-15a-5p
- mmu-miR-16-5p
- mmu-miR-17-5p
- mmu-miR-181a-5p
- mmu-miR-181b-5p
- mmu-miR-181c-5p
- mmu-miR-181d-5p
- mmu-miR-183-5p
- mmu-miR-1904
- mmu-miR-192-5p
- mmu-miR-195a-5p
- mmu-miR-1970
- mmu-miR-19b-3p
- mmu-miR-200a-3p
- mmu-miR-200b-3p
- mmu-miR-200c-3p
- mmu-miR-204-5p
- mmu-miR-208a-5p
- mmu-miR-210-3p
- mmu-miR-215-5p
- mmu-miR-24-3p
- mmu-miR-26a-5p
- mmu-miR-297a-5p
- mmu-miR-297b-5p
- mmu-miR-297c-5p
- mmu-miR-301b-3p
- mmu-miR-3095-5p
- mmu-miR-3098-3p
- mmu-miR-3105-3p
- mmu-miR-324-3p
- mmu-miR-329-3p
- mmu-miR-338-5p
- mmu-miR-340-5p
- mmu-miR-34a-5p
- mmu-miR-34b-5p
- mmu-miR-362-3p
- mmu-miR-377-3p
- mmu-miR-429-3p
- mmu-miR-449a-5p
- mmu-miR-466a-5p
- mmu-miR-466d-5p
- mmu-miR-466e-5p
- mmu-miR-466f-3p
- mmu-miR-466i-3p
- mmu-miR-466i-5p
- mmu-miR-466k
- mmu-miR-466l-5p
- mmu-miR-466p-5p
- mmu-miR-467f
- mmu-miR-497a-5p
- mmu-miR-503-5p
- mmu-miR-5101
- mmu-miR-511-3p
- mmu-miR-599
- mmu-miR-666-5p
- mmu-miR-669f-3p
- mmu-miR-9-5p
